Gene list: HP_CONTRACTURE_OF_THE_PROXIMAL_INTERPHALANGEAL_JOINT_OF_THE_2ND_FINGER
Species: Homo sapiens
Database: MSigDB 2026.2.Hs, Human Phenotype Ontology
Description: Contracture of the proximal interphalangeal joint of the 2nd finger. Chronic loss of joint motion of the proximal interphalangeal joint of the 2nd finger due to structural changes in non-bony tissue. [https://orcid.org/0000-0002-0736-9199]
Exact source: HP:0009540

Members (5):
- COL1A1 (collagen type I alpha 1 chain)
- LFNG (LFNG O-fucosylpeptide 3-beta-N-acetylglucosaminyltransferase)
- NEDD4L (NEDD4 like E3 ubiquitin protein ligase)
- PLOD3 (procollagen-lysine,2-oxoglutarate 5-dioxygenase 3)
- RPL10 (ribosomal protein L10)
